urinary bladder cancer pathway
Rattus norvegicus, Rat Genome Database Pathway Ontology annotations

Bladder cancer groups several types of malignant tumors of the urinary bladder. It is more prevalent in men than in women and combines both risk factors such as tobacco and exposure to certain carcinogens and genetic factors. Mutations in genes involved in a number of signaling pathways have been implicated in the development of these conditions.

Identifier: PW:0000610
Synonyms: bladder cancer pathway
Parent terms: is a urogenital cancer pathway
Evidence codes: IEA electronic annotation

Genes annotated directly: IEA from KEGG (36):
- Braf (B-Raf proto-oncogene, serine/threonine kinase)
- Ccnd1 (cyclin D1)
- Cdh1 (cadherin 1)
- Cdk4 (cyclin-dependent kinase 4)
- Cdkn1a (cyclin-dependent kinase inhibitor 1A)
- Cdkn2a (cyclin-dependent kinase inhibitor 2A)
- Dapk1 (death associated protein kinase 1)
- Dapk3 (death-associated protein kinase 3)
- E2f1 (E2F transcription factor 1)
- E2f3 (E2F transcription factor 3)
- Egf (epidermal growth factor)
- Egfr (epidermal growth factor receptor)
- Erbb2 (erb-b2 receptor tyrosine kinase 2)
- Fgfr3 (fibroblast growth factor receptor 3)
- Hras (HRas proto-oncogene, GTPase)
- Kras (KRAS proto-oncogene, GTPase)
- Map2k1 (mitogen activated protein kinase kinase 1)
- Map2k2 (mitogen activated protein kinase kinase 2)
- Mapk1 (mitogen activated protein kinase 1)
- Mapk3 (mitogen activated protein kinase 3)
- Mdm2 (MDM2 proto-oncogene)
- Mmp1 (matrix metallopeptidase 1)
- Mmp2 (matrix metallopeptidase 2)
- Mmp9 (matrix metallopeptidase 9)
- Myc (MYC proto-oncogene, bHLH transcription factor)
- Nras (NRAS proto-oncogene, GTPase)
- Pgf (placental growth factor)
- Raf1 (Raf-1 proto-oncogene, serine/threonine kinase)
- Rassf1 (Ras association domain family member 1)
- Rb1 (RB transcriptional corepressor 1)
- Tp53 (tumor protein p53)
- Tymp (thymidine phosphorylase)
- Vegfa (vascular endothelial growth factor A)
- Vegfb (vascular endothelial growth factor B)
- Vegfc (vascular endothelial growth factor C)
- Vegfd (vascular endothelial growth factor D)
